# positive regulation of heart contraction

Organism: Sus scrofa
Source: Gene Ontology annotations
Aspect: biological process
Evidence codes: IEA electronic annotation; ISS sequence or structural similarity

Any process that activates or increases the frequency, rate or extent of heart contraction.

Genes annotated directly (4):
- GSK3A (glycogen synthase kinase 3 alpha): involved in, IEA
- ADRB1 (adrenoceptor beta 1): involved in, IEA
- TGFB2 (transforming growth factor beta 2): involved in, ISS
- HRC (histidine rich calcium binding protein): involved in, IEA

Further genes annotated to more specific terms (12):
ACE2, SCN3B, NPPA, SLC1A1, EDN2, ADM2, GCH1, RGS2, EDN1, KCNQ1, ADM5, ADM

Identifier: GO:0045823
Synonyms: positive regulation of cardiac contraction; up regulation of heart contraction; up-regulation of heart contraction; upregulation of heart contraction
Parent terms: is a regulation of heart contraction; is a positive regulation of blood circulation
Regulates: positively regulates heart contraction
Child terms with annotated genes: positive regulation of heart rate (12); positive regulation of cardiac muscle contraction (4)
